# PMC2707511__F6

Organism: Homo sapiens
Source: Harmonizome dataset PFOCR Pathway Figure Associations 2023
Set type: pathway

DNA Topoisomerase I Inhibitors: Chemistry, Biology and Interfacial Inhibition (Pathway Figure Optical Character Recognition, )

Genes (9):
- BRCA1 (BRCA1 DNA repair associated)
- EME1 (essential meiotic structure-specific endonuclease 1)
- ERCC1 (ERCC excision repair 1, endonuclease non-catalytic subunit)
- MDC1 (mediator of DNA damage checkpoint 1)
- MRE11 (MRE11 double strand break repair nuclease)
- MUS81 (MUS81 structure-specific endonuclease subunit)
- PARP1 (poly(ADP-ribose) polymerase 1)
- RAD50 (RAD50 double strand break repair protein)
- TDP1 (tyrosyl-DNA phosphodiesterase 1)

Study: PMC2707511
Link: https://pfocr.wikipathways.org/figures/PMC2707511__F6.html
